Organism: Danio rerio
Source: FishEnrichr library GO Biological Process GeneRIF Predicted zscore
Set type: genes predicted for the term from their co-expression with genes already linked to it

Genes (84):
plekha7a, hspb11, plxnb2a.1, heg1, nppb, kank3, gata5, fgf3, cdh5, il6st, tbx20, igfbp6b, hspb7, rnf207b, ghrb, trpv4, macf1a, tie1, mcamb, zeb1b, mef2ca, ahr2, mical2a, ppp2r3a, slc18a2,
nkx2-5, adgra2, msrb3, flt1, lrrc39, gata4, myh10, ltbp3, tbx5a, tnnt2a, rhoua, rbm24a, rock2a, uqcrb, actn2b, trim63a, tmem88a, ptger4a, unc45b, kcnh6a, gas6, pgk1, eng, ldb3a, tgfb3,
myo1ea, aqp8a.1, itga5, smyd1b, epas1b, dtnba, tgfb2, cap2, myo1cb, cdh2, cav1, kdr, erg, inppl1a, notch1b, kdrl, tpm4a, dusp6, vdac2, zbtb4, gata6, vclb, gapdh, avpr1aa, mustn1b,
bmp10, popdc2, myo18ab, nppa, mical2b, jam3b, popdc1, actc2, fermt2

Gene list: regulation of cardiac conduction (GO:1903779)
